# decreased neural crest cell number

Organism: Mus musculus
Source: Mouse Genome Informatics, Mammalian Phenotype annotations of single-gene genotypes

reduction in the number of ransient and migratory group of cells that emerge from the dorsal region of the neural tube and disperse to many peripheral locations to form various tissues of the adult

Genes whose perturbation gives this phenotype (5):
- Tcof1 (treacle ribosome biogenesis factor 1): Tcof1<tm1Mjd>/Tcof1<+> PMID:16938878
- Rps7 (ribosomal protein S7): Rps7<Mtu>/Rps7<Mtu> PMID:15384171
- Pax9 (paired box 9): Pax9<tm1Rbal>/Pax9<tm1Rbal> PMID:34615475
- Gbx2 (gastrulation brain homeobox 2): Gbx2<tm1.1Mrt>/Gbx2<tm1.1Mrt> PMID:15996652
- Zic2 (zinc finger protein of the cerebellum 2): Zic2<Ku>/Zic2<Ku> PMID:14651926

Further genes annotated to more specific terms (8):
Phox2b, Zeb2, Efnb2, Sox10, Nedd4, Ret, Cited2, Ets1

Identifier: MP:0009843
Synonyms: reduced neural crest cell number
Parent terms: is a abnormal neural crest cell morphology
Child terms with annotated genes: decreased cardiac neural crest cell number (2); decreased cranial neural crest cell number (2); decreased enteric neural crest cell number (3); absent vagal neural crest cells (1)
